Organism: Gallus gallus
Source: Gene Ontology annotations
Aspect: biological process
Evidence codes: IBA biological aspect of ancestor; IEA electronic annotation

Genes annotated directly (1):
- USO1 (USO1 vesicle transport factor): involved in, IEA

Genes annotated directly: involved in, IBA (7):
- YIPF5 (Yip1 domain family member 5)
- VTI1A (vesicle transport through interaction with t-SNAREs 1A)
- VAMP7 (vesicle associated membrane protein 7)
- VTI1B (vesicle transport through interaction with t-SNAREs 1B)
- YIPF7 (Yip1 domain family member 7)
- YIPF4 (Yip1 domain family member 4)
- SEC22B (SEC22 homolog B, vesicle trafficking protein)

GO term: vesicle fusion with Golgi apparatus
The joining of the lipid bilayer membrane around a vesicle to the lipid bilayer membrane around the Golgi.
Identifier: GO:0048280
Parent terms: is a vesicle fusion; is a Golgi organization; part of Golgi vesicle transport
